GO term: negative regulation of cell cycle
Species: Arabidopsis thaliana
Database: Gene Ontology annotations
Description: Any process that stops, prevents or reduces the rate or extent of progression through the cell cycle.
Identifier: GO:0045786
Synonyms: down regulation of progression through cell cycle; down-regulation of progression through cell cycle; downregulation of progression through cell cycle; negative regulation of cell cycle progression; negative regulation of progression through cell cycle
Parent terms: is a negative regulation of cellular process; is a regulation of cell cycle
Regulates: negatively regulates cell cycle
Child terms with annotated genes: negative regulation of cell cycle process (53); negative regulation of mitotic cell cycle (30); negative regulation of meiotic cell cycle (7)
Aspect: biological process
Evidence codes: IMP mutant phenotype; TAS traceable author statement

Genes annotated directly (2):
- AT2G32710 (Cyclin-dependent kinase inhibitor family protein): acts upstream of or within, TAS PMID:15037450
- SIM (cyclin-dependent protein kinase inhibitor): acts upstream of or within, IMP PMID:26561564

Further genes annotated to more specific terms (53):
- APC10 (anaphase promoting complex 10)
- ASF1B (anti- silencing function 1b)
- ASY1 (DNA-binding HORMA family protein)
- AT1G04650 (holliday junction resolvase)
- AT1G52530 (Hus1-like protein)
- AT1G69400 (Transducin/WD40 repeat-like superfamily protein)
- AT1G77620 (P-loop containing nucleoside triphosphate hydrolases superfamily protein)
- AT2G20635 (protein kinase and Mad3-BUB1-I domain-containing protein)
- AT3G02820 (zinc knuckle (CCHC-type) family protein)
- AT3G02860 (zinc ion binding protein)
- AT3G27120 (P-loop containing nucleoside triphosphate hydrolases superfamily protein)
- AT4G14970 (fanconi anemia group D2 protein)
- AT4G17760 (PCNA domain-containing protein)
- AT4G24710 (pachytene checkpoint-like protein)
- AT5G05510 (Mad3/BUB1 homology region 1)
- AT5G39770 (Restriction endonuclease, type II-like superfamily protein)
- AT5G52950 (LIM domain protein)
- AT5G63690 (Nucleic acid-binding, OB-fold-like protein)
- ATIM (timeless family protein)
- ATR (Ataxia telangiectasia-mutated and RAD3-like protein)
- ATRAD17 (RADIATION SENSITIVE 17)
- ATZW10 (centromere/kinetochore protein, putative (ZW10))
- BARD1 (breast cancer associated RING 1)
- BRCA1 (breast cancer susceptibility1)
- BUB3.1 (Transducin/WD40 repeat-like superfamily protein)
- BUB3.2 (Transducin/WD40 repeat-like superfamily protein)
- BUBR1 (BUB1-related (BUB1: budding uninhibited by benzymidazol 1))
- CDT1A (CDT1-like protein A)
- CDT1B (CDT1-like protein B)
- DEL1 (DP-E2F-like 1)
- EMB2757 (Transducin/WD40 repeat-like superfamily protein)
- EME1A (essential meiotic endonuclease 1A)
- EME1B (essential meiotic endonuclease 1B)
- ERMO2 (Sec23/Sec24 protein transport family protein)
- FANCM (DEAD/DEAH box RNA helicase family protein)
- FBL17 (RNI-like superfamily protein)
- GTL1 (GT-2-like 1)
- HPY2 (RING/U-box superfamily protein)
- MAD1 (mitotic checkpoint family protein)
- MAD2 (DNA-binding HORMA family protein)
- MEE22 (maternal effect embryo arrest 22)
- MRE11 (DNA repair and meiosis protein (Mre11))
- MSH2 (MUTS homolog 2)
- MUS81 (Restriction endonuclease, type II-like superfamily protein)
- NBS1 (nijmegen breakage syndrome 1)
- PPK1 (putative protein kinase 1)
- RAD9 (cell cycle checkpoint control protein family)
- RBR1 (retinoblastoma-related 1)
- SGA2 (ASF1 like histone chaperone)
- SHR (GRAS family transcription factor)
- SMT2 (sterol methyltransferase 2)
- SOG1 (NAC (No Apical Meristem) domain transcriptional regulator superfamily protein)
- WEE1 (WEE1-like kinase)
